endodermal cell fate commitment
Canis lupus familiaris, Gene Ontology annotations

The cell differentiation process that results in commitment of a cell to become part of the endoderm.

Identifier: GO:0001711
Synonyms: endoderm cell fate commitment
Parent terms: is a cell fate commitment involved in formation of primary germ layer; part of endodermal cell differentiation
Child terms with annotated genes: endodermal cell fate specification (2)
Aspect: biological process
Evidence codes: IEA electronic annotation

Genes annotated directly: involved in, IEA (4):
- CTR9 (CTR9 homolog, Paf1/RNA polymerase II complex component)
- LEO1 (LEO1 homolog, Paf1/RNA polymerase II complex component)
- PAF1 (PAF1 homolog, Paf1/RNA polymerase II complex component)
- RTF1 (RTF1 homolog, Paf1/RNA polymerase II complex component)

Further genes annotated to more specific terms (2):
EOMES, SOX17
